# Anoxemia

Organism: Homo sapiens
Source: Harmonizome dataset DisGeNET Gene-Phenotype Associations
Set type: phenotype
Association: gene-phenotype associations curated from genetic association studies
Measurement: genetic association by data aggregation from genome-wide association and other genetic association studies

Genes (33):
- NME1 (NME/NM23 nucleoside diphosphate kinase 1)
- MPO (myeloperoxidase)
- APOA1 (apolipoprotein A1)
- AHCY (adenosylhomocysteinase)
- TFPI (tissue factor pathway inhibitor)
- ALDOB (aldolase, fructose-bisphosphate B)
- PCK2 (phosphoenolpyruvate carboxykinase 2, mitochondrial)
- CTRB1 (chymotrypsinogen B1)
- PDYN (prodynorphin)
- GNAS (GNAS complex locus)
- ACADVL (acyl-CoA dehydrogenase very long chain)
- NPPA (natriuretic peptide A)
- EGR1 (early growth response 1)
- ADK (adenosine kinase)
- SOD2 (superoxide dismutase 2)
- CA9 (carbonic anhydrase 9)
- TKT (transketolase)
- RPS2 (ribosomal protein S2)
- NOS3 (nitric oxide synthase 3)
- NOS1 (nitric oxide synthase 1)
- ACTB (actin beta)
- ATF4 (activating transcription factor 4)
- SARDH (sarcosine dehydrogenase)
- CS (citrate synthase)
- CPA2 (carboxypeptidase A2)
- BDNF (brain derived neurotrophic factor)
- RPS14 (ribosomal protein S14)
- ESD (esterase D)
- ATP5F1B (ATP synthase F1 subunit beta)
- GAPDH (glyceraldehyde-3-phosphate dehydrogenase)
- ALDH1L1 (aldehyde dehydrogenase 1 family member L1)
- PLAT (plasminogen activator, tissue type)
- POMC (proopiomelanocortin)

Link: https://www.disgenet.org/browser/0/1/0/C0003129
